Organism: Mus musculus
Source: Rat Genome Database disease ontology annotations
Evidence codes: IAGP association of genotype and phenotype; ISO sequence orthology

Genes annotated directly (1):
- Agpat2 (1-acylglycerol-3-phosphate O-acyltransferase 2): IAGP from MouseDO; ISO from OMIM; ISO from ClinVar PMID:11967537

Disease: congenital generalized lipodystrophy type 1
A congenital generalized lipodystrophy that has material basis in an autosomal recessive mutation of AGPAT2 on chromosome 9q34.3.
Identifier: DOID:0111135
Synonyms: AGPAT2-related Brunzell syndrome; Berardinelli Seip congenital lipodystrophy type 1; BSCL1; CGL1
Parent terms: is a congenital generalized lipodystrophy
